# Abnormal circulating corticosterone level

Organism: Homo sapiens
Source: Human Phenotype Ontology gene annotations

An abnormality of the concentration of corticosterone in the blood.

Genes with this phenotype in their diseases (3):
- CYP11B2 (cytochrome P450 family 11 subfamily B member 2): Early-onset familial hypoaldosteronism (ORPHA:556030, frequent)
- CYP17A1 (cytochrome P450 family 17 subfamily A member 1): 46,XY difference of sex development due to isolated 17,20-lyase deficiency (ORPHA:90796, very frequent)
- CYB5A (cytochrome b5 type A): 46,XY difference of sex development due to isolated 17,20-lyase deficiency (ORPHA:90796, very frequent)

Further genes annotated to more specific terms (3):
- H6PD (hexose-6-phosphate dehydrogenase/glucose 1-dehydrogenase)
- HSD11B1 (hydroxysteroid 11-beta dehydrogenase 1)
- POR (cytochrome p450 oxidoreductase)

Identifier: HP:0012112
Synonyms: Abnormality of circulating corticosterone level
Parent terms: is a Abnormality of circulating glucocorticoid level
Child terms with annotated genes: Abnormal circulating 18-hydroxycorticosterone level (1); Abnormal circulating deoxycorticosterone level (2); Increased circulating corticosterone level (3)
